# regulation of mitotic cell cycle

Organism: Arabidopsis thaliana
Source: Gene Ontology annotations
Aspect: biological process
Evidence codes: IBA biological aspect of ancestor; IDA direct assay; IEA electronic annotation; IMP mutant phenotype; ISS sequence or structural similarity; TAS traceable author statement

Any process that modulates the rate or extent of progress through the mitotic cell cycle.

Genes annotated directly (10):
- APC11 (anaphase-promoting complex/cyclosome 11): acts upstream of or within, ISS PMID:14508008
- AT1G63100 (GRAS family transcription factor): acts upstream of or within, IDA PMID:33526654 | involved in, IMP PMID:36451535; IBA
- AT3G14190 (uncharacterized protein): acts upstream of or within, IMP PMID:24506176 | involved in, IEA; IBA
- AT5G06830 (uncharacterized protein): involved in, IBA
- AT5G12360 (uncharacterized protein): involved in, IEA
- CDKB2;2 (cyclin-dependent kinase B2;2): acts upstream of or within, TAS PMID:11432958
- HBT (CDC27 family protein): acts upstream of or within, TAS PMID:12368267; IMP PMID:16938844
- MAD2 (DNA-binding HORMA family protein): acts upstream of or within, IMP PMID:22457071
- SK9 (SKP1-like 9): acts upstream of or within, TAS PMID:10500191
- TCTP (translationally controlled tumor protein): acts upstream of or within, IMP PMID:20736351

Further genes annotated to more specific terms (55):
- APC6 (anaphase promoting complex 6)
- APC7 (tetratricopeptide repeat (TPR)-containing protein)
- APC8 (anaphase-promoting complex subunit 8)
- APD1 (RING/U-box superfamily protein)
- APD2 (RING/U-box superfamily protein)
- APD3 (RING/U-box superfamily protein)
- APD4 (RING/U-box superfamily protein)
- ASF1B (anti- silencing function 1b)
- AT1G06590 (anaphase-promoting complex subunit)
- AT1G69400 (Transducin/WD40 repeat-like superfamily protein)
- AT1G77620 (P-loop containing nucleoside triphosphate hydrolases superfamily protein)
- AT2G20635 (protein kinase and Mad3-BUB1-I domain-containing protein)
- AT2G40430 (Nop53 protein)
- AT3G02860 (zinc ion binding protein)
- AT4G14970 (fanconi anemia group D2 protein)
- AT5G05510 (Mad3/BUB1 homology region 1)
- AT5G26640 (anaphase-promoting complex subunit 11 RING-H2 finger protein)
- AT5G39770 (Restriction endonuclease, type II-like superfamily protein)
- AT5G52950 (LIM domain protein)
- AT5G63135 (transcription termination factor)
- AT5G63690 (Nucleic acid-binding, OB-fold-like protein)
- ATRAD17 (RADIATION SENSITIVE 17)
- ATZW10 (centromere/kinetochore protein, putative (ZW10))
- BARD1 (breast cancer associated RING 1)
- BRCA1 (breast cancer susceptibility1)
- BUB3.1 (Transducin/WD40 repeat-like superfamily protein)
- BUB3.2 (Transducin/WD40 repeat-like superfamily protein)
- BUBR1 (BUB1-related (BUB1: budding uninhibited by benzymidazol 1))
- CDKB2;1 (cyclin-dependent kinase B2;1)
- COP13 (Proteasome component (PCI) domain protein)
- COP8 (Proteasome component (PCI) domain protein)
- CSN5A (COP9 signalosome 5A)
- CSN5B (COP9-signalosome 5B)
- CYC3B (mitotic-like cyclin 3B from Arabidopsi)
- CYCA2;3 (CYCLIN A2;3)
- CYCA2;4 (Cyclin A2;4)
- EME1A (essential meiotic endonuclease 1A)
- EME1B (essential meiotic endonuclease 1B)
- GTE4 (global transcription factor group E4)
- HPY2 (RING/U-box superfamily protein)
- HUB1 (histone mono-ubiquitination 1)
- MAD1 (mitotic checkpoint family protein)
- MRE11 (DNA repair and meiosis protein (Mre11))
- MUS81 (Restriction endonuclease, type II-like superfamily protein)
- NBS1 (nijmegen breakage syndrome 1)
- PPK1 (putative protein kinase 1)
- RAD9 (cell cycle checkpoint control protein family)
- RBR1 (retinoblastoma-related 1)
- SGA2 (ASF1 like histone chaperone)
- SHR (GRAS family transcription factor)
- SIM (cyclin-dependent protein kinase inhibitor)
- UBC19 (ubiquitin-conjugating enzyme19)
- UBC20 (ubiquitin-conjugating enzyme 20)
- UVI4 (uv-b-insensitive 4)
- UVI4-LIKE (UV-B-insensitive 4-like protein)

Identifier: GO:0007346
Synonyms: mitotic cell cycle modulation; mitotic cell cycle regulation; modulation of mitotic cell cycle progression; regulation of mitotic cell cycle progression; regulation of progression through mitotic cell cycle
Parent terms: is a regulation of cell cycle
Regulates: regulates mitotic cell cycle
Child terms with annotated genes: regulation of mitotic nuclear division (20); negative regulation of mitotic cell cycle (30); positive regulation of mitotic cell cycle (17); regulation of mitotic cell cycle phase transition (42); regulation of mitotic spindle checkpoint (1)
